Organism: Dictyostelium discoideum
Source: Gene Ontology annotations
Aspect: biological process
Evidence codes: IBA biological aspect of ancestor; IEA electronic annotation

Genes annotated directly (3):
- DDB_G0281839 (BOP1, N-terminal domain-containing protein): involved in, IEA
- DDB_G0289415 (hypothetical protein): involved in, IEA
- wdr12 (NLE domain-containing protein): involved in, IEA

Genes annotated directly: involved in, IBA (5):
- bxdc5 (brix domain-containing protein)
- DDB_G0271724 (hypothetical protein)
- DDB_G0283013 (hypothetical protein)
- DDB_G0290031 (hypothetical protein)
- fsjC (rRNA methyltransferase)

Further genes annotated to more specific terms (20):
DDB_G0271100, DDB_G0276255, DDB_G0276783, DDB_G0280251, DDB_G0285377, DDB_G0291310, DDB_G0292468, DDB_G0292692, DDB_G0293412, drpp40, eriA, esf2, exosc10, fcf1, nol9, pop1, rcl1, rpl37, rps21, rrs1

GO term: maturation of 5.8S rRNA from tricistronic rRNA transcript (SSU-rRNA, 5.8S rRNA, LSU-rRNA)
Any process involved in the maturation of an rRNA molecule originally produced as part of a tricistronic rRNA transcript that contained the Small SubUnit (SSU) rRNA, the 5.8S rRNA, and the Large SubUnit (LSU) rRNA, in that order, from 5' to 3' along the primary transcript.
Identifier: GO:0000466
Parent terms: is a maturation of 5.8S rRNA
Child terms with annotated genes: endonucleolytic cleavage in ITS1 to separate SSU-rRNA from 5.8S rRNA and LSU-rRNA from tricistronic rRNA transcript (SSU-rRNA, 5.8S rRNA, LSU-rRNA) (10); cleavage in ITS2 between 5.8S rRNA and LSU-rRNA of tricistronic rRNA transcript (SSU-rRNA, 5.8S rRNA, LSU-rRNA) (2); exonucleolytic trimming to generate mature 3'-end of 5.8S rRNA from tricistronic rRNA transcript (SSU-rRNA, 5.8S rRNA, LSU-rRNA) (8)
